Organism: Homo sapiens
Source: singleCellBase
Tissue: Eye or Liver

Markers, PMID 31980621 (4):
CD79A, IGHG1, MZB1, SDC1

Cell type: Plasma cells, Eye or Liver
Papers: Single-cell analysis reveals new evolutionary complexity in uveal melanoma
